Disease: congenital disorder of glycosylation type IIz
Species: Danio rerio
Database: Alliance of Genome Resources disease annotations
Description: A congenital disorder of glycosylation type II that is characterized by poor overall growth, severe global developmental delay, seizures, contractures, hypotonia, spasticity, and brain imaging abnormalities and that has material basis in homozygous mutation in the CAMLG gene on chromosome 5q23.
Identifier: DOID:0051053
Synonyms: CDG2Z; CDG IIz; CDGIIZ
Parent terms: is a congenital disorder of glycosylation type II; is a autosomal recessive disease
Evidence codes: IEA electronic annotation

Associated genes (1):
- camlg (calcium modulating ligand): implicated via orthology, IEA based on CAMLG (Hsa)
